regulation of blood pressure (GO:0008217)
Rattus norvegicus, miEAA, GO Annotations indirect mature

microRNAs (9):
rno-let-7a-5p, rno-let-7d-5p, rno-let-7e-5p, rno-miR-1-3p, rno-miR-145-5p, rno-miR-155-5p, rno-miR-27a-5p, rno-miR-29b-1-5p, rno-miR-494-3p
